ZNF248 (Homo sapiens): relations recorded in curated interaction databases

ZNF248 interacts with ARIH1 (BioGRID) [PMID 33961781]; CUL3 (BioGRID) [PMID 35563538]; DPYSL3 (BioGRID) [PMID 33961781]; HNRNPL (BioGRID) [PMID 28611215]; LRP4 (BioGRID) [PMID 33961781]; MEOX2 (BioGRID) [PMID 32296183]; MOV10 (BioGRID) [PMID 22658674]; SYN3 (BioGRID) [PMID 33961781]; TNIK (IntAct) [PMID 31413325]; TRIM28 (BioGRID) [PMID 33961781]; TRIM39 (BioGRID) [PMID 33961781]; ZNF432 (BioGRID) [PMID 33961781].